ZOPICLONE
Homo sapiens, DGIdb

Targets (10):
- GABRA1 (gamma-aminobutyric acid type A receptor subunit alpha1): positive modulator; ChEMBL, TEND, TdgClinicalTrial
- GABRA2 (gamma-aminobutyric acid type A receptor subunit alpha2): positive modulator; ChEMBL, TEND, TdgClinicalTrial
- GABRA3 (gamma-aminobutyric acid type A receptor subunit alpha3): positive modulator; ChEMBL, TEND, TdgClinicalTrial
- GABRA4 (gamma-aminobutyric acid type A receptor subunit alpha4): positive modulator; ChEMBL
- GABRA5 (gamma-aminobutyric acid type A receptor subunit alpha5): positive modulator; ChEMBL, TEND, TdgClinicalTrial
- GABRA6 (gamma-aminobutyric acid type A receptor subunit alpha6): positive modulator; ChEMBL
- GABRB1 (gamma-aminobutyric acid type A receptor subunit beta1): positive modulator; ChEMBL
- GABRB2 (gamma-aminobutyric acid type A receptor subunit beta2): positive modulator; ChEMBL
- GABRB3 (gamma-aminobutyric acid type A receptor subunit beta3): positive modulator; ChEMBL
- TSPO (translocator protein): TEND, TdgClinicalTrial
